Organism: Saccharomyces cerevisiae S288C
Source: Alliance of Genome Resources disease annotations
Evidence codes: IEA electronic annotation

Associated genes (1):
- CCH1 (calcium channel protein CCH1): implicated via orthology, IEA based on SCN9A (Hsa)

Disease: paroxysmal extreme pain disorder
An autonomic nervous system disease characterized by onset in the neonatal period or infancy of paroxysms of rectal, ocular, or submandibular pain with flushing that has material basis in heterozygous mutation in the SCN9A gene on chromosome 2q24.3.
Identifier: DOID:0111537
Synonyms: familial rectal pain; PEPD; PEXPD; submandibular, ocular, and rectal pain with flushing
Parent terms: is a autosomal dominant disease; is a autonomic nervous system disease; is a Pain
